# FOXD3 (forkhead box D3)

Organism: Homo sapiens
Source: ChEA3 tissue library, hematopoietic
Content: genes co-expressed with the factor in samples of this tissue

Co-expressed genes (300):
GAGE1, GBX2, SNCG, PAGE1, VCX, MAGEB1, PAGE5, MAGEB2, TMEM247, CSAG1, MAGEA3, RP4-613B23.5, IMPDH1P4, CTD-2134P3.2, CT47A10, CT47A2, CT47A3, CT47A4, CT47A5, CT47A8, CT47A9, FMR1NB, RP11-555K2.1, CATSPERZ, GAGE12J,
DSCR8, MAGEA9, PPDPFL, OR4G1P, MAGEA6, TNNI3, VENTXP3, CT55, LINC01556, XAGE1A, RFPL4B, BCL2L12, CFAP95, RANBP1, RP11-408A13.2, RP11-215A19.2, KRT12, NDUFC2-KCTD14, XAGE1B, MRPL41, AP000705.6, REEP6, NMU, OR4G11P, RHOXF2,
AC006538.4, PES1P1, GAGE2A, XAGE3, RP13-16H11.9, AC012512.1, SPATC1L, MAGEA1, MAGEB16, SLC25A24P1, HBE1, UQCRQ, ATP5MF, SNRPG, OR8A3P, MAGEA12, MAGEC1, UQCRH, MAGEA2, RPL23AP45, ASNSP1, RAP2CP1, MAGEA9B, HBG1, CTD-2535L24.2,
CYP1D1P, FAM178B, BOLA3, COLGALT2, RP11-309L24.6, RP11-554D14.2, STAR, CCDC116, HBZ, ATP5PF, VENTXP5, GTSF1, GAGE12F, GAGE12G, C19orf81, SSX1, TUFMP1, CPED1, CBS, CTD-2269E23.4, RPS27, ZNF280A, KISS1R, SYNGR3, FOXL2,
DUSP13B, AC004556.1, CCL26, AC103563.3, CT47A1, LSM4, MAGEC2, DSCR4, AC009133.22, HBBP1, POLR2CP1, RP11-555K2.2, RPL23AP24, MDK, TMEM54, CSAG3, SOHLH1, FGF21, NDUFS6, TUBA3C, NOTUM, RAC3, SDF2L1, RPL23AP21, NXF2,
IFITM1, PRAME, DNPH1, AP1S1, CCNO, MED15P4, ART5, HJV, RP11-622O11.5, RPA3, HSPE1, NAA11, SLC26A10P, PFDN6, SLIRP, YDJC, COX5B, TOMM5, DCAF4L2, COX8A, NDUFAB1, PPP1R14A, OR8G3, TAL2, CDC45,
SPRR2D, COX7A2, RP11-86K22.1, VCX3A, S100A1, CKS1B, CD164L2, PKP3, ASNS, MEIOB, HAPLN2, FXYD1, C11orf98, ERICH2, SSBP1, MYBPHL, PALM3, SEM1, SPDYC, OR2AT4, KRT10, COXFA4, MAG, OR7E12P, ITPKA,
HNRNPLP2, NOL7, RP11-196G11.1, KLK13, CU104787.1, RP11-702C7.1, CHAC1, GLRX2, LINGO1, H2AZ1, KLK1, UQCR10, FDXR, RP11-977G19.10, MAGEA2B, LUZP4, LAGE3, MICOS10, ATP5MK, RP11-564D11.3, HBG2, SYT14P1, RBM48P1, RP11-347H15.5, ISL2,
TMUB1, PDCD5, ALDH1A2, PMPCAP1, PASD1, NCOR1P2, COX6B1, PTTG1, HEPH, UBL5, PDAP1, SSX2B, UBE2L3, DUSP9, MRPL40, PLCD1, PLAAT1, H2AC1, BUD31, RP11-30H9.1, RPP21, RHEB, DDIT4, OR51B4, HOXC9,
RP11-655G22.2, PYCR1, ATP5ME, TNNT1, GOLGA2P7, ATP5PD, ATP5MG, RP13-77O11.8, SSX15P, RP11-382F24.1, ABCB10P4, GAGE10, EN1, EIF4EBP1, ECI1, ATP5F1E, HOXB9, EEF1A2, PHF19, TMA7, STRA13, YIF1B, NUDC, HOXC13, RP11-274M17.1,
OR51Q1, NDUFA1, B4GALNT4, B4GALNT1, TOMM6, H2BC12L, RP11-401G5.1, GAL, WBP1LP10, PRELID1, ATP5MGP6, ROR2, RPL35, CHCHD2, TRAP1, COX5A, OPLAH, CT45A10, GSTO1, ROMO1, PAGE2, ST6GALNAC1, CTD-2269E23.3, SLC25A1, HSPB3,
UBE2S, AURKAIP1, KIF2C, CYCS, RP6-186E3.1, RPL23AP47, SDHAF3, SESN2, ARHGAP6, CELSR2, PEX14, SEPTIN5, RP11-555H23.1, C1QL4, CISD1, PSRC1, ARHGEF25, SSX3, PYCR2, LONP1, IGHVII-44-2, ATP5MC3, MAD2L2, NDUFB7, COMTD1
